Organism: Arabidopsis thaliana
Source: Gene Ontology annotations
Aspect: molecular function
Evidence codes: IBA biological aspect of ancestor; IEA electronic annotation

Genes annotated directly (5):
- alpha-ADR (alpha-adaptin): enables, IEA; IBA
- AP19 (associated protein 19): enables, IEA
- AT1G47830 (SNARE-like superfamily protein): enables, IEA
- AT4G35410: enables, IEA
- AT5G22780: enables, IEA; IBA

Genes annotated directly: enables, IBA (7):
AT1G10730, AT1G60070, AT4G24550, AT5G46630, GAMMA-ADAPTIN 1, HAP13, ZIP4

GO term: clathrin-cargo adaptor activity
Bringing together a cargo protein with clathrin, responsible for the formation of endocytic vesicles.
Identifier: GO:0035615
Synonyms: clathrin adaptor activity; clathrin-associated adaptor activity
Parent terms: is a cargo adaptor activity
